microRNA set: GO0016298 lipase activity
Species: Mus musculus
Database: miEAA, miRWalk GO mature

microRNAs (2):
- mmu-miR-24-3p
- mmu-miR-324-3p
